# phosphatidylcholine phospholipase C activity

Organism: Macaca mulatta
Source: Gene Ontology annotations
Aspect: molecular function
Evidence codes: IEA electronic annotation

Catalysis of the reaction: a 1,2-diacyl-sn-glycero-3-phosphocholine + H2O = a 1,2-diacyl-sn-glycerol + H+ + phosphocholine.

Genes annotated directly: enables, IEA (4):
- PHOSPHO1 (phosphoethanolamine/phosphocholine phosphatase 1)
- SGMS1 (sphingomyelin synthase 1)
- SGMS2 (sphingomyelin synthase 2)
- SMPD1 (sphingomyelin phosphodiesterase 1)

Identifier: GO:0034480
Synonyms: phosphatidylcholine phospholipase C-type activity; phospholipase C, acting on phosphatidylcholine
Parent terms: is a C-type glycerophospholipase activity
